H3C7 (Homo sapiens): relations recorded in curated interaction databases (part 1 of 2)

H3C7 interacts with A2M (IntAct) [PMID 32814053]; ACE2 (BioGRID) [PMID 36057605]; ACIN1 (BioGRID) [PMID 26527279]; ACO2 (BioGRID) [PMID 27684187]; ACTBL2 (IntAct/BioGRID) [PMID 29568061]; ACTG1 (BioGRID) [PMID 26527279]; ACTL6A (BioGRID) [PMID 26527279, 36089195]; ACTR5 (IntAct) [PMID 29643506]; ADNP (IntAct/BioGRID) [PMID 29568061, 34079125, 36089195]; ADNP2 (BioGRID) [PMID 36089195]; ADSS2 (BioGRID) [PMID 27684187]; AFF4 (IntAct/BioGRID) [PMID 29568061, 36089195]; AHCTF1 (BioGRID) [PMID 34079125, 36089195]; AHSG (IntAct/BioGRID) [PMID 29568061]; AIMP2 (IntAct) [PMID 27107014]; AIRE (IntAct/BioGRID) [PMID 18292755]; AKAP5 (IntAct/BioGRID) [PMID 26496610]; AKT2 (BioGRID) [PMID 22158034]; ANAPC1 (IntAct/BioGRID) [PMID 29568061]; ANAPC11 (BioGRID) [PMID 32076268]; ANAPC16 (IntAct/BioGRID) [PMID 29568061]; ANAPC5 (IntAct/BioGRID) [PMID 29568061]; ANAPC7 (BioGRID) [PMID 36089195]; ANK3 (BioGRID) [PMID 34079125]; ANKRD42 (IntAct/BioGRID) [PMID 29568061].
H3C7 interacts with ANLN (BioGRID) [PMID 36089195]; ANP32A (BioGRID) [PMID 15100215, 15136563]; ANP32B (IntAct/BioGRID) [PMID 18039846, 29568061]; ANP32E (IntAct/BioGRID) [PMID 24463511, 29568061]; AP2B1 (BioGRID) [PMID 34079125]; APEX1 (BioGRID) [PMID 36089195]; API5 (IntAct/BioGRID) [PMID 29568061]; APLF (BioGRID) [PMID 33961781]; AQR (IntAct/BioGRID) [PMID 29568061]; ARHGAP11A (IntAct/BioGRID) [PMID 25281560, 36089195]; ARID2 (IntAct/BioGRID) [PMID 26527279, 29568061, 36089195]; ARID3A (IntAct/BioGRID) [PMID 29568061, 36089195]; ARID3B (BioGRID) [PMID 36089195]; ARID4A (BioGRID) [PMID 36089195]; ARID4B (IntAct/BioGRID) [PMID 29568061]; ASF1A (BIND/IntAct/DIP/BioGRID/HPRD) [PMID 10759893, 14718166, 15664198, 18971269, 19410544, 19498464 and 13 more]; ASF1B (BIND/IntAct/DIP/BioGRID/HPRD) [PMID 12842904, 14718166, 15664198, 17353931, 19410544, 19498464 and 12 more]; ASH1L (BioGRID) [PMID 17923682, 21239497]; ASH2L (BioGRID) [PMID 16713563]; ASXL2 (BioGRID) [PMID 11742995, 27775714]; ATAD2 (IntAct/BioGRID) [PMID 25281560, 34079125, 36089195]; ATAD2B (BioGRID) [PMID 36089195]; ATAD5 (IntAct/BioGRID) [PMID 25281560, 29568061, 34079125, 36089195]; ATM (BioGRID) [PMID 20081839]; ATP5MG (BioGRID) [PMID 36089195].
H3C7 interacts with ATRX (IntAct/BioGRID) [PMID 21421568, 29568061, 33961781, 34079125, 36089195]; ATXN1 (IntAct/BioGRID) [PMID 23275563]; ATXN3 (IntAct) [PMID 32814053]; ATXN7 (IntAct) [PMID 15115762]; AURKA (BioGRID) [PMID 20596670]; AURKB (BioGRID/HPRD) [PMID 10949293, 11756469, 18477699, 21397507, 24571573, 34079125 and 1 more]; AURKC (BioGRID) [PMID 15316025]; BANF1 (IntAct/BioGRID) [PMID 16203725, 16622419, 25281560]; BAP1 (BioGRID) [PMID 36089195]; BARD1 (IntAct/BioGRID) [PMID 25281560, 25634209, 36089195]; BAZ1A (BioGRID) [PMID 25533843, 34079125, 36089195]; BAZ1B (IntAct/BioGRID) [PMID 23319141, 29568061, 34079125, 36089195]; BAZ2A (BioGRID) [PMID 34079125, 36089195]; BAZ2B (BioGRID) [PMID 36089195]; BBX (IntAct/BioGRID) [PMID 29568061, 36089195]; BCAP31 (BioGRID) [PMID 34079125]; BCAS3 (BioGRID) [PMID 17505058]; BCAS4 (BioGRID) [PMID 17505058]; BCCIP (IntAct/BioGRID) [PMID 29568061, 36089195]; BCLAF1 (BioGRID) [PMID 26527279]; BCORL1 (BioGRID) [PMID 36089195]; BIRC5 (BioGRID) [PMID 36089195]; BLM (IntAct/BioGRID) [PMID 29568061, 34079125, 36089195]; BMI1 (BioGRID) [PMID 26468281, 36089195]; BMS1 (BioGRID) [PMID 26527279].
H3C7 interacts with BOD1L1 (BioGRID) [PMID 36089195]; BOLA2 (BioGRID) [PMID 26527279]; BOLA2B (BioGRID) [PMID 26527279]; BOP1 (BioGRID) [PMID 36089195]; BORCS6 (BioGRID) [PMID 34079125]; BPTF (IntAct/BioGRID) [PMID 16728976, 29568061, 34079125, 36089195]; BRCA1 (BioGRID) [PMID 36089195]; BRD1 (IntAct/BioGRID) [PMID 25281560, 27142060, 36089195]; BRD2 (IntAct/BioGRID) [PMID 21179020, 25281560, 29568061, 34079125, 36089195]; BRD3 (IntAct/BioGRID) [PMID 25281560, 34079125, 36089195]; BRD4 (IntAct/BioGRID) [PMID 19766566, 29568061, 30554943, 32416067, 36089195]; BRD7 (IntAct/BioGRID) [PMID 12489984, 26527279, 29568061, 36089195]; BRD8 (IntAct) [PMID 24463511]; BRD9 (BioGRID) [PMID 36089195]; BRIP1 (BioGRID) [PMID 27399284, 36089195]; BRIX1 (IntAct/BioGRID) [PMID 29568061]; BRMS1L (IntAct/BioGRID) [PMID 29568061]; BRPF1 (BioGRID) [PMID 20400950, 36089195]; BTF3 (BioGRID) [PMID 33644029]; BUB3 (BioGRID) [PMID 26527279]; BUD31 (IntAct/BioGRID) [PMID 29568061, 36089195]; C17orf49 (IntAct/BioGRID) [PMID 29568061]; C1QBP (IntAct/BioGRID) [PMID 29568061, 33961781]; C1orf174 (IntAct/BioGRID) [PMID 29568061]; C5orf24 (BioGRID) [PMID 36089195].
H3C7 interacts with C7orf50 (IntAct/BioGRID) [PMID 29568061, 36089195]; C9orf78 (IntAct/BioGRID) [PMID 29568061, 36089195]; CABIN1 (IntAct/BioGRID) [PMID 24981860, 25281560, 33961781]; CACTIN (IntAct/BioGRID) [PMID 29568061, 36089195]; CALR (BioGRID) [PMID 36089195]; CAMK2A (IntAct/BioGRID) [PMID 31980649]; CAMSAP3 (BioGRID) [PMID 26527279]; CARM1 (BioGRID) [PMID 12498683, 15471871, 17043108, 22451921, 28844863]; CBX1 (IntAct/BioGRID/HPRD) [PMID 11242053, 11882902, 15100215, 15136563, 15960974, 16415788 and 5 more]; CBX2 (IntAct/DIP/BioGRID) [PMID 18927235, 25281560, 34079125, 36089195]; CBX3 (IntAct/BioGRID) [PMID 15136563, 16415788, 20011120, 20871592, 24576085, 24981860 and 4 more]; CBX4 (IntAct/DIP/BioGRID) [PMID 18927235, 36089195]; CBX5 (IntAct/BioGRID) [PMID 16415788, 16622419, 16687578, 19498464, 19783980, 20011120 and 10 more]; CBX6 (IntAct/DIP/BioGRID) [PMID 18927235]; CBX7 (IntAct/DIP/BioGRID) [PMID 16537902, 18927235]; CBX8 (IntAct/DIP/BioGRID) [PMID 18927235, 36089195]; CCAR1 (BioGRID) [PMID 26527279]; CCDC6 (BioGRID) [PMID 26496610]; CCDC71L (BioGRID) [PMID 36089195]; CCDC86 (BioGRID) [PMID 26527279, 36089195]; CCDC92 (IntAct) [PMID 27107014]; CCNF (BioGRID) [PMID 33729478]; CCNL1 (BioGRID) [PMID 36089195]; CD81 (BioGRID) [PMID 23463506]; CDAN1 (IntAct/BioGRID) [PMID 22407294, 24981860, 25281560].
H3C7 interacts with CDC16 (IntAct/BioGRID) [PMID 29568061]; CDC20 (BioGRID) [PMID 36520528]; CDC23 (IntAct/BioGRID) [PMID 29568061]; CDC27 (IntAct/BioGRID) [PMID 29568061, 36089195]; CDC45 (BioGRID) [PMID 20818375]; CDC73 (BioGRID) [PMID 22451921]; CDCA2 (IntAct/BioGRID) [PMID 25281560, 34079125, 36089195]; CDCA5 (IntAct/BioGRID) [PMID 25281560, 34079125]; CDCA8 (IntAct/BioGRID) [PMID 25281560, 34079125, 36089195]; CDH1 (BioGRID) [PMID 25468996, 29466696]; CDIN1 (IntAct/BioGRID) [PMID 25281560]; CDK8 (IntAct) [PMID 26496610]; CDK9 (BioGRID) [PMID 26209609]; CDYL (IntAct/BioGRID) [PMID 16415788, 19808672, 33097091, 34079125, 36089195]; CDYL2 (BioGRID) [PMID 33097091]; CENPA (BioGRID/HPRD) [PMID 15282608, 16622419]; CENPC (BioGRID) [PMID 34079125, 36089195]; CENPM (BioGRID) [PMID 25775162]; CENPT (BioGRID) [PMID 25775162]; CENPV (BioGRID) [PMID 36089195]; CENPW (BioGRID) [PMID 25775162]; CEP170P1 (IntAct) [PMID 26496610]; CETN2 (BioGRID) [PMID 33961781]; CFDP1 (IntAct/BioGRID) [PMID 29568061]; CHAF1A (BIND/IntAct/DIP/BioGRID/HPRD) [PMID 14718166, 15327775, 15664198, 16622419, 17081972, 19410544 and 16 more].
H3C7 interacts with CHAF1B (BIND/IntAct/DIP/BioGRID/HPRD) [PMID 14718166, 15664198, 16622419, 17081972, 19410544, 19410545 and 16 more]; CHAMP1 (IntAct/BioGRID) [PMID 29568061, 36089195]; CHD1 (BioGRID) [PMID 16372014, 34079125, 36089195]; CHD1L (BioGRID) [PMID 36089195]; CHD3 (IntAct/BioGRID) [PMID 11850410, 16728976, 25533843, 29020631, 29568061, 34079125 and 1 more]; CHD4 (BioGRID) [PMID 21278251, 24576085, 26527279, 31970415, 32251276, 32744500 and 1 more]; CHD5 (BioGRID) [PMID 36089195]; CHD6 (BioGRID) [PMID 36089195]; CHD7 (BioGRID) [PMID 34079125, 36089195]; CHD8 (IntAct/BioGRID) [PMID 29568061, 34079125, 36089195]; CHEK1 (BioGRID) [PMID 29760279]; CHERP (BioGRID) [PMID 26527279]; CHTOP (IntAct/BioGRID) [PMID 29568061]; CHUK (BioGRID) [PMID 35918322]; CIC (BioGRID) [PMID 36089195]; CIZ1 (BioGRID) [PMID 36089195]; CKAP4 (BioGRID) [PMID 26527279, 34079125]; CLPX (IntAct/BioGRID) [PMID 29568061]; CLTCL1 (BioGRID) [PMID 33961781]; CMAS (IntAct/BioGRID) [PMID 25281560, 29568061, 36089195]; CNBP (BioGRID) [PMID 26527279]; CNOT7 (IntAct) [PMID 24209620]; COPRS (IntAct/BioGRID) [PMID 18404153, 26527279]; COPS2 (BioGRID) [PMID 17339334]; CPVL (IntAct/BioGRID) [PMID 25281560].
H3C7 interacts with CREB1 (BioGRID) [PMID 12933667, 19279000]; CREBBP (BioGRID) [PMID 10097092, 11585930, 12566391, 12665567, 14720327, 15005629 and 7 more]; CRTC2 (BioGRID) [PMID 19279000]; CSN2 (BioGRID) [PMID 36089195]; CSNK2A1 (BioGRID) [PMID 36089195]; CSNK2A2 (BioGRID) [PMID 36089195]; CSNK2B (BioGRID) [PMID 36089195]; CSTB (BioGRID) [PMID 20075068, 26527279]; CSTF3 (IntAct/BioGRID) [PMID 29568061]; CTBP1 (IntAct) [PMID 31041561]; CTCF (IntAct/BioGRID) [PMID 29568061]; CTCFL (BioGRID) [PMID 17048991]; CTDSPL2 (BioGRID) [PMID 36089195]; CTNNB1 (BioGRID) [PMID 27684187]; CTNNBL1 (IntAct/BioGRID) [PMID 29568061]; CTR9 (BioGRID) [PMID 22451921]; CTSD (IntAct) [PMID 32814053]; CUL4A (BioGRID) [PMID 17041588]; CUL4B (BioGRID) [PMID 28225217]; CUX1 (IntAct/BioGRID) [PMID 29568061, 34079125, 36089195]; CWC15 (BioGRID) [PMID 26527279]; CWC27 (BioGRID) [PMID 36089195]; CWF19L1 (IntAct/BioGRID) [PMID 29568061]; CYP1B1 (BioGRID) [PMID 26944194]; DAP3 (BioGRID) [PMID 36089195].
H3C7 interacts with DAW1 (BioGRID) [PMID 24981860]; DAXX (IntAct/DIP/BioGRID) [PMID 23142979, 25275136, 28514442, 33961781]; DBN1 (BioGRID) [PMID 26527279]; DCAF1 (BioGRID) [PMID 22184063]; DCPS (BioGRID) [PMID 29478914]; DCUN1D5 (BioGRID) [PMID 36089195]; DDB1 (IntAct/BioGRID) [PMID 17041588, 31142837, 36089195]; DDB2 (IntAct/BioGRID) [PMID 28035050, 31142837]; DDX10 (IntAct/BioGRID) [PMID 29568061]; DDX18 (IntAct/BioGRID) [PMID 29568061]; DDX21 (BioGRID) [PMID 26527279]; DDX24 (IntAct/BioGRID) [PMID 29568061, 36089195]; DDX27 (IntAct/BioGRID) [PMID 29568061]; DDX31 (IntAct/BioGRID) [PMID 29568061, 36089195]; DDX52 (IntAct/BioGRID) [PMID 29568061]; DDX54 (IntAct/BioGRID) [PMID 29568061, 36089195]; DDX55 (BioGRID) [PMID 36089195]; DEK (IntAct/BioGRID) [PMID 12140263, 16696975, 29568061, 36089195]; DENND6A (BioGRID) [PMID 34079125]; DHCR7 (BioGRID) [PMID 36089195]; DHFR2 (BioGRID) [PMID 34079125]; DHX35 (IntAct/BioGRID) [PMID 29568061]; DHX37 (IntAct/BioGRID) [PMID 29568061, 36089195]; DHX38 (IntAct/BioGRID) [PMID 29568061]; DHX8 (BioGRID) [PMID 36089195].
H3C7 interacts with DIDO1 (IntAct/BioGRID) [PMID 29568061, 34581668, 36089195]; DLGAP5 (BioGRID) [PMID 36089195]; DMAP1 (IntAct/BioGRID) [PMID 24463511, 29568061, 36089195]; DNAJC11 (IntAct) [PMID 26496610]; DNAJC17 (IntAct/BioGRID) [PMID 29568061]; DNAJC8 (IntAct/BioGRID) [PMID 29568061]; DNAJC9 (IntAct/BioGRID) [PMID 19410544, 25281560, 26527279, 29568061, 32296183, 33957083 and 1 more]; DNM2 (IntAct) [PMID 32814053]; DNMT1 (IntAct/BioGRID) [PMID 26527279, 29568061, 32144273, 32884836, 34079125, 36089195]; DNMT3A (IntAct/BioGRID) [PMID 19834512, 20223770, 25281560, 26912663, 34079125, 36089195]; DNMT3B (BioGRID) [PMID 26912663]; DNTTIP1 (IntAct/BioGRID) [PMID 25281560, 36089195]; DNTTIP2 (BioGRID) [PMID 34079125, 36089195]; DPF2 (BioGRID) [PMID 27775714, 28533407, 29429572]; DPF3 (IntAct/BioGRID) [PMID 27402533]; DPP4 (BioGRID) [PMID 34709727]; DPY30 (BioGRID) [PMID 36089195]; DSP (BioGRID) [PMID 26527279]; DTX2 (BioGRID) [PMID 32937373]; DYNC1H1 (IntAct/BioGRID) [PMID 29568061]; DYRK1A (BioGRID) [PMID 10644696]; E2F7 (BioGRID) [PMID 26527279]; EBNA1BP2 (IntAct/BioGRID) [PMID 29568061, 34079125, 36089195]; EDF1 (IntAct/BioGRID) [PMID 25281560, 29568061]; EED (BioGRID) [PMID 17210640, 34079125, 36089195].
H3C7 interacts with EEF1A1 (BioGRID) [PMID 26527279]; EGFR (IntAct) [PMID 12577067]; EGLN1 (BioGRID) [PMID 19624289]; EHMT1 (IntAct/BioGRID) [PMID 20084102, 20118233, 29568061, 30102379, 33961781, 34079125 and 1 more]; EHMT2 (IntAct/BioGRID) [PMID 16185068, 20118233, 25420628, 29568061, 33961781, 34079125 and 1 more]; EID1 (BioGRID) [PMID 11964378]; EIF4B (BioGRID) [PMID 26527279]; EIF4G1 (BioGRID) [PMID 24248602]; ELF2 (IntAct/BioGRID) [PMID 25281560, 29568061, 36089195]; ELK4 (IntAct/BioGRID) [PMID 31980649]; ELOA (IntAct/BioGRID) [PMID 29568061, 36089195]; EMD (IntAct/BioGRID) [PMID 29568061]; EMG1 (IntAct/BioGRID) [PMID 29568061, 36089195]; EP300 (BioGRID) [PMID 8945521, 10545121, 11689448, 11691934, 11830591, 11884585 and 35 more]; EP400 (IntAct) [PMID 24463511]; EPC1 (IntAct) [PMID 24463511]; EPC2 (IntAct) [PMID 24463511]; ERCC6 (BioGRID) [PMID 11003660]; ERH (BioGRID) [PMID 26527279]; ESCO1 (BioGRID) [PMID 20331966]; ESCO2 (BioGRID) [PMID 30779731]; ESR1 (IntAct/BioGRID) [PMID 23403292, 31527615]; ESR2 (BioGRID) [PMID 29509190]; ESS2 (BioGRID) [PMID 36089195]; ETV6 (BioGRID) [PMID 31941781].
H3C7 interacts with EXOSC10 (IntAct/BioGRID) [PMID 29568061]; EXOSC2 (IntAct/BioGRID) [PMID 29568061, 36089195]; EXOSC9 (IntAct/BioGRID) [PMID 29568061]; EYA3 (BioGRID) [PMID 36089195]; EZH2 (BioGRID) [PMID 16224021, 16431907, 33479123, 34079125, 35013218, 36089195 and 1 more]; EZHIP (IntAct/BioGRID) [PMID 29568061]; FAM169A (BioGRID) [PMID 36089195]; FAM50A (IntAct/BioGRID) [PMID 29568061, 36089195]; FAN1 (IntAct) [PMID 26496610]; FANCD2 (BioGRID) [PMID 22828868, 29760279]; FANCI (BioGRID) [PMID 36089195]; FBLIM1 (IntAct/BioGRID) [PMID 25416956, 28514442, 33961781]; FBLN1 (IntAct/BioGRID) [PMID 29568061]; FBXO38 (BioGRID) [PMID 36089195]; FBXO44 (BioGRID) [PMID 33357448]; FEN1 (IntAct/BioGRID) [PMID 29568061, 36089195]; FGF14 (IntAct) [PMID 25416956]; FLI1 (BioGRID) [PMID 36089195]; FLNA (BioGRID) [PMID 26527279]; FLOT1 (IntAct/BioGRID) [PMID 25281560]; FLYWCH1 (BioGRID) [PMID 36089195]; FLYWCH2 (IntAct/BioGRID) [PMID 25281560]; FOLH1B (BioGRID) [PMID 34079125]; FOXA1 (BioGRID) [PMID 27926873]; FOXC1 (BioGRID) [PMID 36089195].
H3C7 interacts with FOXJ3 (BioGRID) [PMID 36089195]; FOXK2 (BioGRID) [PMID 36089195]; FOXP1 (BioGRID) [PMID 31941781]; FRG1 (IntAct/BioGRID) [PMID 29568061, 36089195]; FSBP (BioGRID) [PMID 36089195]; FSIP2 (BioGRID) [PMID 36089195]; FTSJ3 (IntAct/BioGRID) [PMID 29568061]; GABPA (BioGRID) [PMID 36089195]; GADD45GIP1 (BioGRID) [PMID 26527279]; GATA4 (BioGRID) [PMID 36089195]; GATAD1 (BioGRID) [PMID 36089195]; GATAD2A (IntAct/BioGRID) [PMID 16415179, 26527279, 29568061, 34079125, 36089195]; GATAD2B (IntAct/BioGRID) [PMID 16415179, 26527279, 29568061, 33961781, 36089195]; GCG (BioGRID) [PMID 30713523]; GINS3 (BioGRID) [PMID 33961781]; GLYR1 (IntAct/BioGRID) [PMID 26527279, 26912663, 29568061, 34079125, 36089195]; GNB2 (BioGRID) [PMID 33961781]; GNB4 (IntAct/BioGRID) [PMID 25281560]; GNL2 (IntAct/BioGRID) [PMID 29568061, 36089195]; GNL3 (IntAct/BioGRID) [PMID 29568061]; GNL3L (BioGRID) [PMID 36089195]; GPATCH4 (BioGRID) [PMID 34079125, 36089195]; GPKOW (BioGRID) [PMID 36089195]; GPX4 (BioGRID) [PMID 36089195]; GRB2 (IntAct/BioGRID) [PMID 12577067].
H3C7 interacts with GRIP1 (BioGRID) [PMID 15471871]; GRN (IntAct) [PMID 32814053]; GRPEL1 (IntAct/BioGRID) [PMID 29568061]; GRWD1 (BioGRID) [PMID 34933446]; GSK3B (IntAct/BioGRID) [PMID 30824926]; GSN (IntAct) [PMID 21179020]; GSTO1 (BioGRID) [PMID 19567704]; GTF2E1 (IntAct/BioGRID) [PMID 29568061, 36089195]; GTF2E2 (IntAct/BioGRID) [PMID 29568061]; GTF2F1 (IntAct/BioGRID) [PMID 29568061]; GTF2F2 (IntAct/BioGRID) [PMID 29568061, 36089195]; GTF2I (BioGRID) [PMID 26527279, 36089195]; GTF3C1 (IntAct/BioGRID) [PMID 29568061, 34079125, 36089195]; GTF3C2 (IntAct/BioGRID) [PMID 29568061, 33961781, 36089195]; GTF3C3 (IntAct/BioGRID) [PMID 29568061, 36089195]; GTF3C4 (IntAct/BioGRID) [PMID 29568061, 36089195]; GTF3C5 (IntAct/BioGRID) [PMID 29568061, 36089195]; GTPBP4 (IntAct/BioGRID) [PMID 29568061, 36089195]; H1-0 (IntAct/BioGRID) [PMID 29568061, 34079125]; H1-1 (IntAct/BioGRID) [PMID 16622419, 29568061, 29764937]; H1-10 (IntAct/BioGRID) [PMID 29568061]; H1-2 (BioGRID) [PMID 23319141, 26527279]; H1-4 (BioGRID) [PMID 23319141]; H1-5 (BioGRID) [PMID 23319141]; H1-6 (BioGRID) [PMID 33961781].
H3C7 interacts with H2AC1 (IntAct/BioGRID) [PMID 26527279, 27992841]; H2AC11 (IntAct/BioGRID) [PMID 23319141, 24463511, 24981860, 28514442, 33961781]; H2AC13 (IntAct/BioGRID) [PMID 23319141, 24463511, 24981860, 28514442, 33961781]; H2AC15 (IntAct/BioGRID) [PMID 23319141, 24463511, 24981860, 28514442, 33961781]; H2AC16 (IntAct/BioGRID) [PMID 23319141, 24463511, 24981860, 28514442, 33961781]; H2AC17 (IntAct/BioGRID) [PMID 23319141, 24463511, 24981860, 28514442, 33961781]; H2AC18 (IntAct/BioGRID) [PMID 25281560, 31759698]; H2AC19 (IntAct/BioGRID) [PMID 25281560, 31759698]; H2AC20 (BioGRID) [PMID 8598932, 16622419, 22467210, 24981860, 26527279]; H2AC21 (IntAct/BioGRID) [PMID 28514442, 33961781]; H2AC4 (IntAct/DIP/BioGRID) [PMID 20080577, 20498094, 21743476, 23415232, 27248496, 29643506 and 2 more]; H2AC7 (IntAct) [PMID 27992841]; H2AC8 (IntAct/DIP/BioGRID) [PMID 20080577, 20498094, 21743476, 23415232, 27248496, 29643506 and 2 more]; H2AX (BioGRID) [PMID 16622419, 20224553, 20587414, 23319141, 26095369, 29229926 and 1 more]; H2AZ1 (BIND/IntAct/BioGRID) [PMID 11101893, 16622419, 23415232, 24463511, 33961781, 34079125]; H2BC1 (IntAct) [PMID 27992841]; H2BC10 (IntAct) [PMID 15115762, 24463511, 27992841]; H2BC11 (IntAct/DIP/BioGRID) [PMID 20498094, 21743476, 29643506, 31142837, 33961781]; H2BC12 (IntAct) [PMID 31759698]; H2BC18 (BioGRID) [PMID 34079125]; H2BC21 (BioGRID) [PMID 26527279, 34786730]; H2BC26 (BioGRID) [PMID 16622419]; H2BC3 (BioGRID) [PMID 20080577, 25533843, 27248496, 35938192]; H2BC4 (IntAct) [PMID 15115762, 24463511, 27992841]; H2BC6 (IntAct) [PMID 15115762, 24463511, 27992841].
H3C7 interacts with H2BC7 (IntAct) [PMID 15115762, 24463511, 27992841]; H2BC8 (IntAct) [PMID 15115762, 24463511, 27992841]; H3-3A (BioGRID) [PMID 29568061]; H3-3B (BioGRID) [PMID 29568061]; H3-7 (IntAct/BioGRID) [PMID 28514442, 33961781]; H3C13 (BioGRID) [PMID 24981860]; H3C14 (BioGRID) [PMID 24981860]; H3C15 (BioGRID) [PMID 24981860]; H4C1 (IntAct/DIP/BioGRID) [PMID 8598932, 12079350, 14578449, 14718166, 16622419, 18571423 and 25 more]; H4C11 (IntAct/DIP/BioGRID) [PMID 8598932, 12079350, 14578449, 14718166, 16622419, 18571423 and 25 more]; H4C12 (IntAct/DIP/BioGRID) [PMID 8598932, 12079350, 14578449, 14718166, 16622419, 18571423 and 25 more]; H4C13 (IntAct/DIP/BioGRID) [PMID 8598932, 12079350, 14578449, 14718166, 16622419, 18571423 and 25 more]; H4C14 (IntAct/DIP/BioGRID) [PMID 8598932, 12079350, 14578449, 14718166, 16622419, 18571423 and 25 more]; H4C15 (IntAct/DIP/BioGRID) [PMID 8598932, 12079350, 14578449, 14718166, 16622419, 18571423 and 25 more]; H4C16 (IntAct/DIP/BioGRID) [PMID 8598932, 12079350, 14578449, 14718166, 16622419, 18571423 and 25 more]; H4C2 (IntAct/DIP/BioGRID) [PMID 8598932, 12079350, 14578449, 14718166, 16622419, 18571423 and 25 more]; H4C3 (IntAct/DIP/BioGRID) [PMID 8598932, 12079350, 14578449, 14718166, 16622419, 18571423 and 25 more]; H4C4 (IntAct/DIP/BioGRID) [PMID 8598932, 12079350, 14578449, 14718166, 16622419, 18571423 and 25 more]; H4C5 (IntAct/DIP/BioGRID) [PMID 8598932, 12079350, 14578449, 14718166, 16622419, 18571423 and 25 more]; H4C6 (IntAct/DIP/BioGRID) [PMID 8598932, 12079350, 14578449, 14718166, 16622419, 18571423 and 25 more]; H4C8 (IntAct/DIP/BioGRID) [PMID 8598932, 12079350, 14578449, 14718166, 16622419, 18571423 and 25 more]; H4C9 (IntAct/DIP/BioGRID) [PMID 8598932, 12079350, 14578449, 14718166, 16622419, 18571423 and 25 more]; HADHA (IntAct/BioGRID) [PMID 29568061]; HASPIN (IntAct/BioGRID) [PMID 19918049, 21397507]; HAT1 (IntAct/DIP/BioGRID) [PMID 14718166, 19410544, 19498464, 20080577, 20504901, 24981860 and 7 more].
H3C7 interacts with HDAC1 (IntAct/BioGRID) [PMID 11850410, 24722339, 26496610, 26527279, 31874856, 36089195]; HDAC11 (IntAct/BioGRID) [PMID 23752268]; HDAC2 (BioGRID) [PMID 11850410, 12626569, 24722339, 36089195]; HDAC3 (BioGRID) [PMID 24722339]; HDAC5 (BioGRID) [PMID 24722339]; HDAC6 (BioGRID) [PMID 24722339, 35676659]; HDAC8 (BioGRID) [PMID 10926844]; HDGF (IntAct/BioGRID) [PMID 21907836, 25281560, 29568061, 36089195]; HDGFL2 (IntAct/BioGRID) [PMID 26721387, 29568061, 36089195]; HDGFL3 (BioGRID) [PMID 26912663]; HELLS (IntAct/BioGRID) [PMID 29568061, 34079125, 36089195]; HIRA (IntAct/BioGRID) [PMID 24981860, 25281560, 29568061, 33961781, 34079125, 36089195]; HIVEP1 (BioGRID) [PMID 36089195]; HLTF (BioGRID) [PMID 36089195]; HMCES (BioGRID) [PMID 33961781]; HMG20A (BioGRID) [PMID 33961781, 36089195]; HMGA1 (IntAct/BioGRID) [PMID 29568061, 34079125]; HMGA2 (IntAct/BioGRID) [PMID 25281560, 34079125]; HMGB1 (IntAct/BioGRID) [PMID 29568061, 29721183]; HMGB2 (IntAct/BioGRID) [PMID 29568061]; HMGB3 (IntAct/BioGRID) [PMID 25281560, 29568061, 36089195]; HMGN1 (BioGRID) [PMID 24981860]; HMGN2 (IntAct/BioGRID) [PMID 24981860, 29568061]; HMGN4 (IntAct/BioGRID) [PMID 25281560]; HMGXB4 (IntAct/BioGRID) [PMID 29568061, 36089195].
H3C7 interacts with HNF1B (BioGRID) [PMID 11242053]; HNRNPA1 (BioGRID) [PMID 26912663]; HNRNPA3 (IntAct/BioGRID) [PMID 29568061]; HNRNPAB (BioGRID) [PMID 26912663]; HNRNPK (BioGRID) [PMID 26527279]; HNRNPL (BioGRID) [PMID 26527279]; HOXA10 (BioGRID) [PMID 36089195]; HOXB9 (BioGRID) [PMID 36089195]; HOXD13 (BioGRID) [PMID 36089195]; HP1BP3 (IntAct/BioGRID) [PMID 29568061, 34079125, 36089195]; HPF1 (BioGRID) [PMID 28190768]; HSF1 (BioGRID) [PMID 35906200]; HSPA4 (BioGRID) [PMID 26527279]; HSPA5 (BioGRID) [PMID 26527279]; HSPA8 (BioGRID) [PMID 25330109]; HSPD1 (BioGRID) [PMID 26527279]; HTT (IntAct/BioGRID) [PMID 23275563, 32814053]; ICAM1 (BioGRID) [PMID 23463506]; IGSF8 (BioGRID) [PMID 23463506]; IK (IntAct/BioGRID) [PMID 29568061]; ILF3 (BioGRID) [PMID 26527279]; IMPDH2 (BioGRID) [PMID 34079125]; INCENP (IntAct/BioGRID) [PMID 25281560, 34079125, 36089195]; ING4 (IntAct/BioGRID) [PMID 17157298, 20053357, 20705953, 31754246, 32033221]; INO80 (IntAct) [PMID 29643506].
H3C7 interacts with INO80B (IntAct) [PMID 29643506]; INTS1 (IntAct/BioGRID) [PMID 29568061]; INTS12 (BioGRID) [PMID 36089195]; IPO4 (IntAct/BioGRID) [PMID 14718166, 19410544, 19498464, 22407294, 26527279, 28514442 and 2 more]; IPO5 (IntAct/BioGRID) [PMID 29568061, 36089195]; IPO7 (BioGRID) [PMID 36089195]; IPO9 (IntAct) [PMID 24463511]; IRF1 (BioGRID) [PMID 21740303]; ITGA4 (BioGRID) [PMID 22623428]; ITIH2 (IntAct/BioGRID) [PMID 29568061]; IWS1 (BioGRID) [PMID 33961781, 36089195]; JADE1 (BioGRID) [PMID 29382722]; JADE3 (BioGRID) [PMID 36089195]; JMJD1C (IntAct/BioGRID) [PMID 29568061, 36089195]; JMJD6 (BioGRID) [PMID 29373688]; KAT14 (BioGRID) [PMID 19103755]; KAT2A (IntAct/BioGRID) [PMID 14752096, 16287840, 18838386, 19103755, 29568061]; KAT2B (BioGRID) [PMID 10545121, 10891493, 11830591, 14752096, 15005629, 15611041 and 6 more]; KAT5 (BioGRID) [PMID 20351180, 29760279]; KAT6A (BioGRID) [PMID 11742995, 27775714]; KAT7 (BioGRID) [PMID 15963510, 29382722, 36089195]; KAT8 (BioGRID) [PMID 16227571, 19766566, 36089195]; KDELR1 (BioGRID) [PMID 36089195]; KDM1A (IntAct/DIP/BioGRID) [PMID 16079794, 16140033, 16223729, 16956976, 17529991, 20228790 and 4 more]; KDM1B (IntAct/BioGRID) [PMID 23266887, 25281560, 36089195].
H3C7 interacts with KDM2A (BioGRID) [PMID 34079125, 36089195]; KDM2B (BioGRID) [PMID 17994099, 22825849, 31218831, 31531877, 36089195]; KDM3A (BioGRID) [PMID 36089195]; KDM3B (BioGRID) [PMID 36089195]; KDM4A (IntAct/BioGRID) [PMID 16415788, 16601153, 16603238, 16732292, 34269483]; KDM4B (BioGRID) [PMID 36089195]; KDM4C (BioGRID) [PMID 16732293]; KDM5A (BioGRID) [PMID 36089195]; KDM5B (IntAct/DIP) [PMID 20228790]; KDM5C (IntAct) [PMID 17320160]; KDM5D (IntAct) [PMID 17320160]; KDM6A (BioGRID) [PMID 17713478, 34269483]; KDM6B (BioGRID) [PMID 17713478]; KDM8 (BioGRID) [PMID 24981860]; KHDRBS1 (BioGRID) [PMID 26527279]; KIAA1143 (IntAct/BioGRID) [PMID 29568061, 36089195]; KIF11 (IntAct/BioGRID) [PMID 26496610]; KIF18B (IntAct/BioGRID) [PMID 25281560, 29568061, 34079125, 36089195]; KIF20A (BioGRID) [PMID 36089195]; KIF20B (BioGRID) [PMID 34079125, 36089195]; KIF22 (IntAct/BioGRID) [PMID 25281560, 34079125, 36089195]; KIF23 (IntAct/BioGRID) [PMID 25281560, 29568061, 34079125, 36089195]; KIF2C (IntAct/BioGRID) [PMID 29568061]; KIF4A (IntAct/BioGRID) [PMID 29568061, 34079125, 36089195]; KIFAP3 (BioGRID) [PMID 20081839].
H3C7 interacts with KIFC1 (IntAct/BioGRID) [PMID 25281560, 29568061, 34079125, 36089195]; KMT2A (IntAct/BioGRID) [PMID 12453419, 16878130, 20452361, 20541251, 24235145, 24680668 and 5 more]; KMT2B (IntAct/BioGRID) [PMID 23870121, 29568061, 36089195]; KMT2C (BioGRID) [PMID 23870121]; KMT5A (IntAct/BioGRID) [PMID 24981860, 36089195]; KNOP1 (IntAct/BioGRID) [PMID 29568061, 34079125, 36089195]; KPNA1 (BioGRID) [PMID 36089195]; KPNA2 (BioGRID) [PMID 36089195]; KPNA5 (IntAct/BioGRID) [PMID 22810585, 29568061]; KRI1 (IntAct/BioGRID) [PMID 29568061]; KRR1 (IntAct/BioGRID) [PMID 29568061]; KRT10 (BioGRID) [PMID 36089195]; KRT18 (BioGRID) [PMID 26527279]; L3MBTL1 (IntAct) [PMID 16415788]; L3MBTL2 (BioGRID) [PMID 24369422, 36089195]; L3MBTL3 (IntAct/BioGRID) [PMID 29568061, 33097091]; LAMP2 (IntAct) [PMID 32814053]; LANCL2 (BioGRID) [PMID 36089195]; LARP1 (IntAct/BioGRID) [PMID 29568061]; LARP7 (IntAct/BioGRID) [PMID 29568061]; LASP1 (BioGRID) [PMID 25982273]; LBR (IntAct/BioGRID) [PMID 22052904, 29568061]; LCOR (IntAct/BioGRID) [PMID 25281560]; LCORL (BioGRID) [PMID 36089195]; LEMD3 (IntAct/BioGRID) [PMID 29568061].
H3C7 interacts with LEO1 (BioGRID) [PMID 22451921]; LIG3 (IntAct/BioGRID) [PMID 25281560, 29568061, 33961781, 34079125, 36089195]; LIMA1 (BioGRID) [PMID 26527279]; LIN28A (IntAct) [PMID 34816099]; LIN54 (BioGRID) [PMID 36089195]; LMNA (BioGRID) [PMID 25948554, 26527279, 30419336]; LNPK (BioGRID) [PMID 34079125]; LRIF1 (IntAct/BioGRID) [PMID 25281560, 36089195]; LRRC41 (BioGRID) [PMID 36089195]; LRRC59 (BioGRID) [PMID 36089195]; LRRK2 (BioGRID) [PMID 20876399]; LRWD1 (IntAct/BioGRID) [PMID 29568061, 36089195]; LTV1 (IntAct/BioGRID) [PMID 29568061]; LYAR (BioGRID) [PMID 36089195]; MACROH2A1 (BIND/IntAct/BioGRID) [PMID 16107708, 16622419, 23319141, 24981860, 25417162, 28514442 and 2 more]; MACROH2A2 (IntAct/BioGRID) [PMID 25281560, 33961781, 34079125]; MAD2L1 (BioGRID) [PMID 27198228]; MAGOHB (IntAct/BioGRID) [PMID 29568061]; MAP7D1 (IntAct/BioGRID) [PMID 29568061]; MAPRE2 (IntAct/BioGRID) [PMID 29568061]; MAT2A (BioGRID) [PMID 26527279]; MBD1 (BioGRID) [PMID 15327775]; MBD2 (BioGRID) [PMID 34079125]; MBD3 (IntAct/BioGRID) [PMID 26527279, 29568061, 33961781, 36089195]; MBD4 (BioGRID) [PMID 36089195].
H3C7 interacts with MBD5 (BioGRID) [PMID 26912663]; MCM2 (IntAct/DIP/BioGRID) [PMID 25963833, 26167883, 26527279, 28514442, 33961781]; MCM3 (IntAct/DIP/BioGRID) [PMID 26167883, 26527279, 29760279]; MCM4 (IntAct/BioGRID) [PMID 21179020, 26527279, 28514442, 33961781]; MCM5 (BioGRID) [PMID 25963833, 26527279]; MCM6 (IntAct/BioGRID) [PMID 26527279, 28514442, 33961781]; MCM7 (IntAct/BioGRID) [PMID 21179020, 26527279, 28514442, 33961781]; MDC1 (IntAct/BioGRID) [PMID 29568061, 34079125, 36089195]; MEAF6 (BioGRID) [PMID 36089195]; MECOM (BioGRID) [PMID 30462309]; MECP2 (IntAct/BioGRID) [PMID 25281560, 30102379, 34079125, 36089195]; MED1 (BioGRID) [PMID 36089195]; MED14 (IntAct/BioGRID) [PMID 29568061]; MED16 (BioGRID) [PMID 19410544]; MEN1 (IntAct/BioGRID) [PMID 17050672, 25281560, 29568061]; MEPCE (IntAct/BioGRID) [PMID 29568061]; METAP2 (BioGRID) [PMID 36089195]; METTL14 (IntAct) [PMID 29507755]; MGA (IntAct/BioGRID) [PMID 26527279, 29568061, 34079125, 36089195]; MICALL2 (BioGRID) [PMID 36307841]; MIDEAS (IntAct/BioGRID) [PMID 29568061, 36089195]; MIER1 (BioGRID) [PMID 36089195]; MIER2 (BioGRID) [PMID 36089195]; MIS12 (BioGRID) [PMID 36089195]; MIS18BP1 (BioGRID) [PMID 36089195].
H3C7 interacts with MKI67 (IntAct/BioGRID) [PMID 29568061, 34079125, 36089195]; MLH1 (BioGRID) [PMID 36089195]; MLLT1 (IntAct/BioGRID) [PMID 29568061]; MLLT3 (BioGRID) [PMID 30385749]; MLLT6 (BioGRID) [PMID 36089195]; MMS22L (IntAct/BioGRID) [PMID 26527279, 28514442, 33961781]; MOGS (IntAct/BioGRID) [PMID 29568061]; MORC2 (IntAct/BioGRID) [PMID 29568061, 32112098, 36089195]; MORC3 (IntAct/BioGRID) [PMID 25281560, 34079125, 36089195]; MORF4L2 (BioGRID) [PMID 36089195]; MOV10 (IntAct/BioGRID) [PMID 29568061]; MPG (BioGRID) [PMID 36089195]; MPHOSPH8 (IntAct/BioGRID) [PMID 20871592, 25870236, 36089195]; MRE11 (BioGRID) [PMID 26527279]; MRGBP (BioGRID) [PMID 36089195]; MRPL12 (IntAct/BioGRID) [PMID 29568061]; MRPL28 (IntAct/BioGRID) [PMID 29568061]; MRPS22 (IntAct/BioGRID) [PMID 29568061]; MRPS23 (IntAct/BioGRID) [PMID 29568061]; MRPS26 (IntAct/BioGRID) [PMID 29568061]; MRPS27 (IntAct/BioGRID) [PMID 29568061]; MRPS28 (BioGRID) [PMID 26527279]; MRPS34 (IntAct/BioGRID) [PMID 29568061]; MRPS35 (IntAct/BioGRID) [PMID 29568061]; MRPS5 (IntAct/BioGRID) [PMID 29568061].
H3C7 interacts with MRPS7 (IntAct/BioGRID) [PMID 29568061]; MRPS9 (IntAct/BioGRID) [PMID 29568061]; MSH2 (IntAct/BioGRID) [PMID 29568061, 36089195]; MSH3 (IntAct/BioGRID) [PMID 29568061, 33961781, 36089195]; MSH6 (IntAct/BioGRID) [PMID 26912663, 29568061, 36089195]; MSL1 (IntAct/BioGRID) [PMID 25281560, 36089195]; MSL3 (IntAct/BioGRID) [PMID 16227571, 25281560]; MTA1 (IntAct/BioGRID) [PMID 29568061, 33961781, 34079125]; MTA2 (BioGRID) [PMID 11850410, 26527279, 33961781, 36089195]; MTA3 (IntAct/BioGRID) [PMID 29568061, 33961781, 34079125, 36089195]; MTF2 (IntAct/BioGRID) [PMID 28869966, 36089195]; MYB (BioGRID) [PMID 29954426]; MYBBP1A (IntAct/BioGRID) [PMID 29568061]; MYC (IntAct) [PMID 21179020]; MYCBP (BioGRID) [PMID 26527279]; MYH10 (IntAct/BioGRID) [PMID 29568061]; MYH14 (IntAct/BioGRID) [PMID 29568061]; MYLK2 (IntAct/BioGRID) [PMID 31980649]; MYOD1 (BioGRID) [PMID 16858404]; MYSM1 (IntAct/BioGRID) [PMID 29568061, 36089195]; NACA (IntAct/BioGRID) [PMID 29568061]; NAP1L1 (IntAct/BioGRID) [PMID 24463511, 30902546]; NASP (IntAct/DIP/BioGRID/HPRD) [PMID 14718166, 16189514, 19410544, 19498464, 20080577, 20167597 and 13 more]; NAT10 (IntAct/BioGRID) [PMID 29568061, 36089195]; NBN (BioGRID) [PMID 21187428, 26527279].